Organism: Homo sapiens
Source: miEAA, GO Annotations indirect mature

microRNAs (1):
hsa-let-7b-5p

microRNA set: single-stranded DNA exodeoxyribonuclease activity (GO:0008297)
